Disease: retinitis pigmentosa 80
Species: Caenorhabditis elegans
Database: Alliance of Genome Resources disease annotations
Description: A retinitis pigmentosa that has material basis in homozygous or compound heterozygous mutation in the IFT140 gene on chromosome 16p13.
Identifier: DOID:0061111
Synonyms: RETINAL CILIOPATHY DUE TO MUTATION IN THE RETINITIS PIGMENTOSA-1 GENE; RP80
Parent terms: is a autosomal recessive disease; is a retinitis pigmentosa
Evidence codes: IEA electronic annotation

Associated genes (1):
- che-11 (WD_REPEATS_REGION domain-containing protein): implicated via orthology, IEA based on IFT140 (Hsa)
